Relations of Homo sapiens DPPA4 in MSigDB transcription factor motif sets, through Pathway Commons

DPPA4 has its expression controlled by ETS1; ETS2; ETV7.